Organism: Homo sapiens
Source: PanglaoDB
Organ: Lungs
Germ layer: Endoderm

Canonical markers (22):
AHR ALDH1A1 BPIFA1 CARM1 CTSE CYP2E1 CYP4B1 ERN1 FOXM1 LEPR MMP28 MUC1 MUC4 MUC5B RAB3D SCGB1A1 SCGB3A1 SCGB3A2 SFTPA1 SFTPC SFTPD SYT2

Cell type: Clara cells
